GO term: tissue remodeling
Species: Mus musculus
Database: Gene Ontology annotations
Description: The reorganization or renovation of existing tissues. This process can either change the characteristics of a tissue such as in blood vessel remodeling, or result in the dynamic equilibrium of a tissue such as in bone remodeling.
Identifier: GO:0048771
Synonyms: tissue remodelling
Parent terms: is a multicellular organismal process
Child terms with annotated genes: blood vessel remodeling (54); atrial ventricular junction remodeling (2); bone remodeling (55); mammary gland involution (8); Sertoli cell barrier remodeling (2); connective tissue replacement (18)
Aspect: biological process
Evidence codes: IBA biological aspect of ancestor; IDA direct assay; IEA electronic annotation; IGI genetic interaction; IMP mutant phenotype; ISO sequence orthology

Genes annotated directly (20):
- Mir29b-1 (microRNA 29b-1): acts upstream of or within, IGI with Mir29a PMID:18723672; IGI with Mir29c PMID:18723672; IGI with Mir29b-2 PMID:18723672
- Mmp2 (matrix metallopeptidase 2): involved in, IBA; ISO; IEA
- Tie1 (tyrosine kinase with immunoglobulin-like and EGF-like domains 1): involved in, IMP (occurs in jugular lymphatic vessel) PMID:20223757
- Mir29c (microRNA 29c): acts upstream of or within, IGI with Mir29a PMID:18723672; IGI with Mir29b-1 PMID:18723672; IGI with Mir29b-2 PMID:18723672
- Ankrd11 (ankyrin repeat domain 11): acts upstream of or within, IMP PMID:38951500
- Chd7 (chromodomain helicase DNA binding protein 7): acts upstream of or within, IMP (occurs in outflow tract) PMID:26102480
- Fosl2 (fos-like antigen 2): acts upstream of or within, IDA PMID:30233597
- Mir29a (microRNA 29a): acts upstream of or within, IGI with Mir29b-1 PMID:18723672; IGI with Mir29c PMID:18723672; IGI with Mir29b-2 PMID:18723672
- Abcg2 (ATP binding cassette subfamily G member 2 (Junior blood group)): acts upstream of or within, IMP (occurs in heart ventricle) PMID:20829509; IMP (part of response to hydrostatic pressure; occurs in heart ventricle) PMID:22116099; IMP (part of response to hypoxia; occurs in heart) PMID:28270772
- Mir29b-2 (microRNA 29b-2): acts upstream of or within, IGI with Mir29a PMID:18723672; IGI with Mir29b-1 PMID:18723672; IGI with Mir29c PMID:18723672
- Fam114a1 (family with sequence similarity 114, member A1): acts upstream of or within, IMP PMID:35671117
- Adamdec1 (ADAM-like, decysin 1): acts upstream of or within, IMP (part of inflammatory response; occurs in colon) PMID:35085231
- Mmp9 (matrix metallopeptidase 9): involved in, ISO
- Col6a1 (collagen, type VI, alpha 1): acts upstream of or within, IMP PMID:22343710
- Tsc2 (TSC complex subunit 2): acts upstream of or within, IMP (occurs in kidney cell) PMID:31461347
- Gnat2 (G protein subunit alpha transducin 2): acts upstream of or within, IMP PMID:23580486
- Mmp14 (matrix metallopeptidase 14 (membrane-inserted)): involved in, ISO; IEA
- Cela1 (chymotrypsin-like elastase family, member 1): acts upstream of or within, IMP (occurs in lung connective tissue) PMID:24793170
- Lipa (lipase A, lysosomal acid type): acts upstream of or within, IMP PMID:14644759
- Chaer1 (cardiac hypertrophy associated epigenetic regulator 1): involved in, IMP PMID:27618650

Genes annotated directly: involved in, IEA (4):
Ahr, Cyp1a1, Epas1, Hif1a

Further genes annotated to more specific terms (130):
Abcb1b, Acp5, Actr3, Acvr2b, Acvrl1, Adra1b, Adrb2, Angpt2, Atg5, Atp7a, Axl, Bak1, Bax, Bbln, BC004004, Bgn, Bmpr2, Bsx, Capn1, Cav1, Cbl, Cbs, Ccdc154, Ccdc92, Ccl2,
Ccr2, Clec10a, Crb1, Cthrc1, Ctnnb1, Cts8, Ctsk, Ctss, Cytl1, Dbh, Dll4, Dock5, Ednra, Efna2, Elf3, Eln, Enpp1, Epha2, Eva1a, Ext1, F2r, Fabp1, Fam3a, Fgf10, Fgf8,
Filip1l, Fkrp, Flna, Foxc1, Foxc2, Gab3, Gdf5, Gja1, Gja5, Gpr55, Gsk3b, Gusb, Herc1, Hnf1a, Hoxa3, Htr1b, Igf1, Igfbp5, Ihh, Il1a, Il7, Itga4, Jag1, Lgr4, Lif,
Lrp5, Lrp6, Lrrc25, Lrrk1, Ltbp3, Mdm2, Mef2c, Mitf, Ncdn, Ndp, Nfatc3, Nfkb1, Nol3, Nos2, Nos3, Notch2, Nox4, Nppc, Npr2, Npr3, P3h4, Pbrm1, Prkaca, Pth, Pth1r,
Ptk2b, Ptn, Rab3d, Rab7, Rac1, Rac2, Rassf2, Rbpj, Rspo3, Sema3c, Slc34a1, Snx10, Spp2, Src, Stat5a, Tbx1, Tcirg1, Tgfb2, Tgfbr3, Tgm2, Timp1, Tnfsf11, Tns3, Tph1, Tpp1,
Traf6, Ugt1a1, Umod, Vegfa, Wnt16
